# establishment or maintenance of microtubule cytoskeleton polarity

Organism: Homo sapiens
Source: miEAA, miRPathDB GO Biological process mature

microRNAs (2):
hsa-miR-16-5p, hsa-miR-34a-5p
